MMDA
Homo sapiens, Harmonizome dataset DrugBank Drug Targets

Link: http://www.drugbank.ca/drugs/DB01442
Set type: drug
Association: protein-drug associations by manual literature curation
Measurement: association by literature curation

Genes (8):
- HTR2A (5-hydroxytryptamine receptor 2A)
- MAOA (monoamine oxidase A)
- MAOB (monoamine oxidase B)
- SLC18A1 (solute carrier family 18 member A1)
- SLC18A2 (solute carrier family 18 member A2)
- SLC6A2 (solute carrier family 6 member 2)
- SLC6A3 (solute carrier family 6 member 3)
- SLC6A4 (solute carrier family 6 member 4)
